# N6-(1,2-dicarboxyethyl)AMP AMP-lyase (fumarate-forming) activity

Organism: Caenorhabditis elegans
Source: Gene Ontology annotations
Aspect: molecular function
Evidence codes: IBA biological aspect of ancestor; IEA electronic annotation

Catalysis of the reaction: N6-(1,2-dicarboxyethyl)AMP = fumarate + AMP.

Genes annotated directly (1):
- adsl-1 (Adenylosuccinate lyase): enables, IBA; IEA

Identifier: GO:0004018
Parent terms: is a amidine-lyase activity
